GO term: 3'-flap-structured DNA binding
Species: Sus scrofa
Database: Gene Ontology annotations
Description: Binding to a 3'-flap structure in DNA. A DNA flap structure is one in which a single-stranded 3'-end of DNA or RNA protrudes from a double-stranded DNA molecule.
Identifier: GO:0070337
Parent terms: is a flap-structured DNA binding
Aspect: molecular function
Evidence codes: IEA electronic annotation

Genes annotated directly (1):
- WRN (WRN RecQ like helicase): enables, IEA
